brugada
Homo sapiens, Harmonizome dataset GeneRIF Biological Term Annotations

Set type: biological term
Association: gene-biological term associations from literature-supported statements describing functions of genes
Measurement: association by literature curation

Genes (18):
- SCN5A (sodium voltage-gated channel alpha subunit 5)
- SEMA3A (semaphorin 3A)
- GPD1L (glycerol-3-phosphate dehydrogenase 1 like)
- PKP2 (plakophilin 2)
- KCNJ8 (potassium inwardly rectifying channel subfamily J member 8)
- SCN1B (sodium voltage-gated channel beta subunit 1)
- KCNH2 (potassium voltage-gated channel subfamily H member 2)
- RANGRF (RAN guanine nucleotide release factor)
- TRPM4 (transient receptor potential cation channel subfamily M member 4)
- CACNA1C (calcium voltage-gated channel subunit alpha1 C)
- ABCC9 (ATP binding cassette subfamily C member 9)
- KCND3 (potassium voltage-gated channel subfamily D member 3)
- CACNB2 (calcium voltage-gated channel auxiliary subunit beta 2)
- CACNA2D1 (calcium voltage-gated channel auxiliary subunit alpha2delta 1)
- HEY2 (hes related family bHLH transcription factor with YRPW motif 2)
- SLMAP (sarcolemma associated protein)
- SCN10A (sodium voltage-gated channel alpha subunit 10)
- SCN2B (sodium voltage-gated channel beta subunit 2)
